Organism: Drosophila melanogaster
Source: Alliance of Genome Resources curated wild-type expression

Genes expressed here (2):
- Ir64a (Ionotropic receptor 64a): (adult stage, in situ reporter) PMID:21940430; (adult stage, in situ reporter) PMID:23804096; 1 more
- Ir8a (Ionotropic receptor 8a): (adult stage, in situ reporter) PMID:23804096; (adult stage, in situ reporter) PMID:25412082; 1 more

Structure: adult olfactory receptor neuron Ir64a
Bilateral olfactory receptor neuron that expresses the ionotropic glutamate receptor (Ir) 64a and the co-receptor Ir8a (Benton et al., 2025). There are two subtypes, one that innervates the DC4 glomerulus and one that innervates DP1m (Ai et al., 2010). Its dendrite transduces signals from a grooved sensillum of chamber III of the sacculus (Shanbhag et al., 1995).
Identifier: FBbt:00110019
Synonyms: ionotropic receptor neuron Ir64a; ORN (Dp1m); ORN Ir64a
Parent terms: is a bilateral antennal lobe receptor neuron; is a antennal olfactory receptor neuron of grooved sensillum of sacculus
